# FAM3C

Organism: Homo sapiens
Source: miEAA, miRTarBase mature

microRNAs (71):
hsa-miR-4308 hsa-miR-548am-5p hsa-miR-548av-5p hsa-miR-1226-3p hsa-miR-181d-5p hsa-miR-802 hsa-miR-548ak hsa-miR-548o-5p hsa-miR-183-3p hsa-miR-4670-3p hsa-miR-548k hsa-miR-769-3p hsa-miR-548l hsa-miR-548ay-5p hsa-miR-559 hsa-miR-548aq-5p hsa-miR-21-5p hsa-miR-548h-5p hsa-miR-548d-5p hsa-miR-3944-3p hsa-miR-548as-5p hsa-miR-7154-5p hsa-miR-342-3p hsa-miR-8060 hsa-miR-4729
hsa-miR-548a-5p hsa-miR-181c-5p hsa-miR-18b-5p hsa-miR-3143 hsa-miR-548ar-5p hsa-miR-548c-5p hsa-miR-4262 hsa-miR-7112-5p hsa-miR-34a-5p hsa-miR-548y hsa-miR-1227-3p hsa-miR-548j-5p hsa-miR-6768-5p hsa-miR-664a-3p hsa-miR-8054 hsa-miR-548ab hsa-miR-4735-3p hsa-miR-4785 hsa-miR-4292 hsa-miR-4433a-3p hsa-miR-577 hsa-miR-543 hsa-miR-18a-5p hsa-miR-513b-5p hsa-miR-3181
hsa-miR-548w hsa-miR-4768-3p hsa-miR-548ae-5p hsa-miR-433-3p hsa-miR-181b-5p hsa-miR-92b-3p hsa-miR-4328 hsa-miR-5192 hsa-miR-145-5p hsa-miR-548bb-5p hsa-miR-6791-5p hsa-miR-548au-5p hsa-miR-548i hsa-miR-4750-5p hsa-miR-93-5p hsa-miR-548ad-5p hsa-miR-548b-5p hsa-miR-375-3p hsa-miR-548ap-5p hsa-miR-181a-5p hsa-miR-155-5p
